Relations of Homo sapiens RBM8A in curated interaction databases, through Pathway Commons

RBM8A interacts with ABCE1 (BioGRID) [PMID 35271311]; ACIN1 (BioGRID) [PMID 35271311]; AGR2 (BioGRID) [PMID 30575818]; ALKBH5 (BioGRID) [PMID 35271311]; ALYREF (IntAct/BioGRID/HPRD) [PMID 11546873, 12093754, 35271311, 35831314]; ANP32A (BioGRID) [PMID 24981860]; APP (BioGRID) [PMID 21832049]; APTX (IntAct/BioGRID) [PMID 26496610]; AQR (IntAct) [PMID 28502770]; ASCC3 (BioGRID) [PMID 35271311]; ATG13 (BioGRID) [PMID 35271311]; ATXN2 (BioGRID) [PMID 35271311]; AVEN (BioGRID) [PMID 35271311]; BAP1 (BioGRID) [PMID 35446349]; BASP1 (BioGRID) [PMID 24981860]; BCAP31 (IntAct/BioGRID) [PMID 26496610]; BCAS2 (IntAct) [PMID 28502770]; BMI1 (IntAct) [PMID 34316702]; BRD4 (BioGRID) [PMID 32416067, 35987950]; BRIX1 (BioGRID) [PMID 35271311]; BUD31 (IntAct) [PMID 28502770]; C11orf98 (BioGRID) [PMID 35271311]; C2CD5 (IntAct/BioGRID) [PMID 26496610]; CALM1 (BioGRID) [PMID 24981860]; CALM2 (BioGRID) [PMID 24981860].
RBM8A interacts with CALM3 (BioGRID) [PMID 24981860]; CAMK2B (BioGRID) [PMID 36736316]; CAMK2D (BioGRID) [PMID 36736316]; CAMK2G (BioGRID) [PMID 36736316]; CAPN2 (BioGRID) [PMID 35831314]; CASC3 (IntAct/DIP/BioGRID) [PMID 16170325, 16209946, 16601204, 16923391, 16931718, 18066079 and 7 more]; CCDC124 (BioGRID) [PMID 35271311]; CCDC9 (IntAct/BioGRID) [PMID 26496610]; CCP110 (IntAct) [PMID 35709258]; CDC40 (IntAct) [PMID 28502770]; CDC42 (BioGRID) [PMID 31478661]; CDC42BPA (IntAct/BioGRID) [PMID 26496610]; CDC5L (IntAct) [PMID 28502770]; CDK9 (BioGRID) [PMID 35271311]; CEP135 (IntAct) [PMID 35709258]; CEP170 (IntAct) [PMID 35709258]; CEP192 (IntAct) [PMID 35709258]; CEP63 (IntAct) [PMID 35709258]; CHCHD1 (BioGRID) [PMID 32877691]; CHM (IntAct) [PMID 19615732]; CHMP4C (BioGRID) [PMID 31586073]; CHTOP (BioGRID) [PMID 35271311]; CIAPIN1 (BioGRID) [PMID 22939629]; CKMT2 (BioGRID) [PMID 35271311]; CLTA (BioGRID) [PMID 26344197].
RBM8A interacts with COPS5 (BioGRID) [PMID 31950832]; CORO1B (BioGRID) [PMID 35831314]; CPSF6 (BioGRID) [PMID 35271311]; CRNKL1 (IntAct) [PMID 28502770]; CTSC (IntAct/BioGRID) [PMID 26496610]; CWC15 (IntAct) [PMID 28502770]; CWC22 (IntAct) [PMID 28502770]; DAP (BioGRID) [PMID 35271311]; DARS1 (BioGRID) [PMID 35271311]; DDRGK1 (BioGRID) [PMID 32807901]; DDX21 (BioGRID) [PMID 35271311]; DDX39B (IntAct/BioGRID) [PMID 22939629, 23084401, 35271311, 35831314]; DDX41 (IntAct) [PMID 25920683]; DDX5 (BioGRID) [PMID 35271311]; DDX6 (BioGRID) [PMID 35271311]; DEK (BioGRID) [PMID 35831314]; DHX30 (BioGRID) [PMID 35271311]; DHX38 (BioGRID) [PMID 22939629]; DHX57 (BioGRID) [PMID 35271311]; DHX8 (IntAct) [PMID 28502770]; DHX9 (BioGRID) [PMID 22939629, 35271311]; DIMT1 (BioGRID) [PMID 35271311]; DLST (IntAct/BioGRID) [PMID 29128334]; DNM1L (IntAct/BioGRID) [PMID 29128334]; DOC2B (BioGRID) [PMID 33961781].
RBM8A interacts with DOT1L (BioGRID) [PMID 35850772]; DPH1 (BioGRID/HPRD) [PMID 11013075]; DRG1 (BioGRID) [PMID 35271311]; EBNA1BP2 (BioGRID) [PMID 35271311]; ECT2 (BioGRID) [PMID 31586073]; EDF1 (BioGRID) [PMID 35271311]; EEF2 (IntAct/BioGRID) [PMID 20371770, 35271311]; EFTUD2 (IntAct/BioGRID) [PMID 28502770, 28515276]; EHBP1L1 (BioGRID) [PMID 26344197]; EIF2S1 (BioGRID) [PMID 35271311]; EIF2S2 (BioGRID) [PMID 35271311]; EIF2S3 (BioGRID) [PMID 35271311]; EIF3A (BioGRID) [PMID 35271311]; EIF3B (BioGRID) [PMID 35271311]; EIF3C (BioGRID) [PMID 35271311]; EIF3D (BioGRID) [PMID 35271311]; EIF3E (BioGRID) [PMID 35271311]; EIF3G (BioGRID) [PMID 35271311]; EIF3H (BioGRID) [PMID 35271311]; EIF3I (BioGRID) [PMID 35271311]; EIF3J (BioGRID) [PMID 35271311]; EIF3K (BioGRID) [PMID 35271311]; EIF3L (BioGRID) [PMID 35271311]; EIF3M (BioGRID) [PMID 35271311]; EIF4A1 (BioGRID) [PMID 35271311].
RBM8A interacts with EIF4A2 (BioGRID) [PMID 35271311]; EIF4A3 (IntAct/DIP/BioGRID/HPRD) [PMID 14730019, 16170325, 16209946, 16601204, 16923391, 16931718 and 13 more]; EIF4B (BioGRID) [PMID 35271311]; EIF4E (BioGRID) [PMID 35271311]; EIF4G1 (BioGRID) [PMID 35271311]; EIF6 (BioGRID) [PMID 24981860]; ERH (BioGRID) [PMID 35271311]; ESR1 (IntAct/BioGRID) [PMID 31527615]; ESR2 (BioGRID) [PMID 29509190]; ETF1 (IntAct) [PMID 19417104]; EWSR1 (BioGRID) [PMID 24999758]; EXOSC10 (BioGRID) [PMID 35271311]; FANCD2 (BioGRID) [PMID 31180492]; FBXO25 (BioGRID) [PMID 23940030]; FGFR2 (IntAct/BioGRID) [PMID 35384245]; FKBP3 (BioGRID) [PMID 24981860]; FMR1 (BioGRID) [PMID 35271311]; FTSJ3 (BioGRID) [PMID 35271311]; FYTTD1 (BioGRID) [PMID 35271311]; G3BP2 (BioGRID) [PMID 35271311]; GLUD1 (BioGRID) [PMID 35271311]; GNL2 (BioGRID) [PMID 35271311]; GNL3 (BioGRID) [PMID 35271311]; GNS (BioGRID) [PMID 35831314]; GSK3A (BioGRID) [PMID 27684187].
RBM8A interacts with GSPT1 (BioGRID) [PMID 19417104, 35831314]; GTPBP4 (BioGRID) [PMID 35271311]; H1-10 (BioGRID) [PMID 35271311]; H2AZ2 (BioGRID) [PMID 35831314]; H4C1 (BioGRID) [PMID 30804502]; H4C11 (BioGRID) [PMID 30804502]; H4C12 (BioGRID) [PMID 30804502]; H4C13 (BioGRID) [PMID 30804502]; H4C14 (BioGRID) [PMID 30804502]; H4C15 (BioGRID) [PMID 30804502]; H4C16 (BioGRID) [PMID 30804502]; H4C2 (BioGRID) [PMID 30804502]; H4C3 (BioGRID) [PMID 30804502]; H4C4 (BioGRID) [PMID 30804502]; H4C5 (BioGRID) [PMID 30804502]; H4C6 (BioGRID) [PMID 30804502]; H4C8 (BioGRID) [PMID 30804502]; H4C9 (BioGRID) [PMID 30804502]; HBB (BioGRID) [PMID 21145460]; HDLBP (BioGRID) [PMID 36244648]; HMGA1 (BioGRID) [PMID 24981860]; HNRNPA0 (BioGRID) [PMID 35271311]; HNRNPA1 (IntAct/DIP/BioGRID) [PMID 11546873, 23085716, 35271311]; HNRNPA2B1 (BioGRID) [PMID 35271311]; HNRNPA3 (BioGRID) [PMID 35271311].
RBM8A interacts with HNRNPC (IntAct) [PMID 11546873]; HNRNPD (IntAct/BioGRID) [PMID 26496610]; HNRNPM (BioGRID) [PMID 22939629]; HNRNPU (BioGRID) [PMID 35271311]; IARS1 (BioGRID) [PMID 35271311]; IFI16 (BioGRID) [PMID 25693804]; IGF2BP1 (BioGRID) [PMID 35271311]; IGF2BP3 (BioGRID) [PMID 35271311]; IKBKE (IntAct) [PMID 17353931]; IKBKG (IntAct/BioGRID) [PMID 20098747]; ILF2 (BioGRID) [PMID 35271311]; ILF3 (BioGRID) [PMID 35271311]; IPO13 (IntAct/BioGRID/HPRD) [PMID 11447110, 23435562]; KAT2B (BioGRID) [PMID 12486002]; KIF14 (BioGRID) [PMID 31586073]; KRAS (BioGRID) [PMID 27684187]; KTN1 (BioGRID) [PMID 35271311]; LARP1 (BioGRID) [PMID 35271311]; LARP4 (BioGRID) [PMID 35271311]; LARP4B (BioGRID) [PMID 35271311]; LARP7 (BioGRID) [PMID 35271311]; LAS1L (BioGRID) [PMID 35271311]; LMNB1 (BioGRID) [PMID 35271311]; LSG1 (BioGRID) [PMID 35271311]; LSM2 (BioGRID) [PMID 22939629, 26344197].
RBM8A interacts with LSM3 (BioGRID) [PMID 26344197]; LTV1 (BioGRID) [PMID 35271311]; LUC7L2 (BioGRID) [PMID 26344197]; LUZP4 (BioGRID) [PMID 25662211]; LYAR (BioGRID) [PMID 35271311]; MAGOH (BIND/IntAct/DIP/BioGRID/HPRD) [PMID 10662555, 11447110, 11707413, 12730685, 12781131, 14730019 and 27 more]; MAGOHB (IntAct/BioGRID/HPRD) [PMID 16189514, 16501559, 22939629, 25416956, 26344197, 26496610 and 5 more]; MAPRE1 (BioGRID) [PMID 35271311]; MARCKS (BioGRID) [PMID 24981860]; MARS1 (BioGRID) [PMID 35271311]; MCM7 (IntAct/BioGRID/HPRD) [PMID 16189514]; MCRIP1 (BioGRID) [PMID 35271311]; MEN1 (BioGRID) [PMID 35850772]; MFAP1 (BioGRID) [PMID 35271311]; MLEC (BioGRID) [PMID 26344197]; MTDH (BioGRID) [PMID 35271311]; MTNAP1 (BioGRID) [PMID 32877691]; MTX2 (BioGRID) [PMID 32877691]; MYBBP1A (BioGRID) [PMID 35271311]; MYC (BioGRID) [PMID 29467282, 35013218]; MYCN (BioGRID) [PMID 35013218]; NACA (BioGRID) [PMID 24981860]; NCAPH2 (BioGRID) [PMID 26344197]; NCBP1 (IntAct/BioGRID/HPRD) [PMID 12093754, 32960270, 35271311]; NCBP2 (IntAct/BioGRID) [PMID 16452507, 32960270, 35271311].
RBM8A interacts with NCBP2AS2 (IntAct/BioGRID) [PMID 26496610]; NCBP3 (IntAct/BioGRID) [PMID 26382858, 32960270, 35271311]; NCL (BioGRID) [PMID 35271311]; NCLN (BioGRID) [PMID 35271311]; NEDD4 (IntAct/BioGRID) [PMID 24981860]; NFX1 (BioGRID) [PMID 31059266, 35271311]; NHSL3 (BioGRID) [PMID 35271311]; NKRF (BioGRID) [PMID 35271311]; NOB1 (BioGRID) [PMID 35271311]; NOMO3 (BioGRID) [PMID 35271311]; NOP16 (BioGRID) [PMID 35271311]; NOP2 (BioGRID) [PMID 35271311]; NOP9 (IntAct/BioGRID) [PMID 26496610]; NPC1 (BioGRID) [PMID 33144569]; NPM1 (BioGRID) [PMID 35271311]; NR2C2 (BioGRID) [PMID 30463901]; NR3C1 (BioGRID) [PMID 31182584]; NUFIP2 (BioGRID) [PMID 35271311]; NUPR1 (BioGRID) [PMID 32780723]; NXF1 (IntAct/BioGRID/HPRD) [PMID 11546874, 11707413, 12093754, 35831314]; OBSL1 (BioGRID) [PMID 24711643]; ODF2 (IntAct) [PMID 35709258]; OGA (BioGRID) [PMID 35831314]; ORC2 (IntAct/BioGRID) [PMID 26496610]; P3H1 (IntAct/BioGRID) [PMID 26496610].
RBM8A interacts with P4HA1 (IntAct/BioGRID) [PMID 26496610]; P4HB (IntAct/BioGRID) [PMID 26496610]; PA2G4 (BioGRID) [PMID 35271311]; PABPC1 (IntAct/BioGRID) [PMID 16452507, 20371770, 35271311]; PABPC4 (BioGRID) [PMID 35271311]; PABPN1 (BioGRID) [PMID 35271311]; PARK7 (BioGRID) [PMID 24981860]; PARP1 (BioGRID) [PMID 35013556]; PCNA (BioGRID) [PMID 35831314]; PDAP1 (BioGRID) [PMID 26344197]; PDCD4 (BioGRID) [PMID 35271311]; PDHA1 (IntAct/BioGRID) [PMID 29128334]; PDIA4 (BioGRID) [PMID 24981860]; PDZD8 (BioGRID) [PMID 35271311]; PEBP1 (BioGRID) [PMID 24981860]; PGAM1 (BioGRID) [PMID 24981860]; PGD (IntAct/BioGRID) [PMID 26496610]; PHB1 (BioGRID) [PMID 27025967]; PKP3 (IntAct/BioGRID) [PMID 26496610]; PLRG1 (IntAct) [PMID 28502770]; PNN (BioGRID) [PMID 35271311]; PNO1 (BioGRID) [PMID 35271311]; POC5 (IntAct) [PMID 35709258]; POLDIP3 (IntAct) [PMID 23084401]; POLR2E (IntAct) [PMID 20371770].
RBM8A interacts with POLR2J (BioGRID) [PMID 35271311]; POP1 (BioGRID) [PMID 35271311]; POP7 (BioGRID) [PMID 35271311]; PPIB (BioGRID) [PMID 24981860]; PPIL1 (IntAct) [PMID 28502770]; PPP3CA (BioGRID) [PMID 35831314]; PRC1 (BioGRID) [PMID 31586073]; PRKCSH (BioGRID) [PMID 24981860]; PRKN (BioGRID) [PMID 24244333, 35987950]; PRKRIP1 (IntAct) [PMID 28502770]; PRP4K (BioGRID) [PMID 35271311]; PRPF19 (IntAct) [PMID 28502770]; PRPF8 (IntAct/BioGRID) [PMID 28502770, 35271311]; PRRC2A (BioGRID) [PMID 35271311]; PRRC2C (BioGRID) [PMID 35271311]; PSMA1 (BioGRID) [PMID 35831314]; PSMB1 (BioGRID) [PMID 22939629]; PTMS (BioGRID) [PMID 24981860]; PUS7 (BioGRID) [PMID 26344197]; PWP1 (BioGRID) [PMID 35271311]; PYM1 (IntAct/DIP/BioGRID) [PMID 16209946, 16601204, 18066079, 19410547, 19478851, 24981860 and 7 more]; QARS1 (BioGRID) [PMID 35271311]; R3HCC1L (BioGRID) [PMID 20930030]; RACK1 (BioGRID) [PMID 35271311]; RAD18 (BioGRID) [PMID 31076518].
RBM8A interacts with RAD23B (BioGRID) [PMID 22939629]; RAE1 (BioGRID) [PMID 19615732]; RAF1 (BioGRID) [PMID 36244648]; RANBP9 (BioGRID) [PMID 35833506]; RARA (BioGRID) [PMID 35271311]; RBM14 (BioGRID) [PMID 22939629]; RBM22 (IntAct) [PMID 28502770]; RBM28 (BioGRID) [PMID 35271311]; RBM3 (BioGRID) [PMID 26472337]; RBM33 (BioGRID) [PMID 35271311]; RBM39 (BioGRID) [PMID 28302793, 35271311]; RBM42 (BioGRID) [PMID 35271311]; RBMX (BioGRID) [PMID 22939629]; RECQL4 (BioGRID) [PMID 29229926]; RHOBTB2 (BioGRID) [PMID 31871319]; RNF113A (IntAct/BioGRID) [PMID 26496610]; RNF2 (BioGRID) [PMID 24457600]; RNF40 (BioGRID) [PMID 35271311]; RNPS1 (IntAct/BioGRID/HPRD) [PMID 11707413, 12093754, 22939629, 23084401, 35271311, 35831314]; RPGRIP1 (IntAct/BioGRID) [PMID 26638075]; RPL10 (BioGRID) [PMID 35271311]; RPL10A (BioGRID) [PMID 35271311]; RPL11 (IntAct/BioGRID) [PMID 19417104, 35271311]; RPL12 (BioGRID) [PMID 35271311]; RPL13 (BioGRID) [PMID 35271311].
RBM8A interacts with RPL13A (BioGRID) [PMID 35271311]; RPL14 (BioGRID) [PMID 35271311]; RPL15 (BioGRID) [PMID 35271311]; RPL17 (BioGRID) [PMID 35271311]; RPL18 (BioGRID) [PMID 35271311]; RPL18A (BioGRID) [PMID 35271311]; RPL19 (BioGRID) [PMID 35271311]; RPL21 (BioGRID) [PMID 35271311]; RPL22 (BioGRID) [PMID 35271311]; RPL23 (BioGRID) [PMID 35271311]; RPL23A (BioGRID) [PMID 35271311]; RPL24 (BioGRID) [PMID 35271311]; RPL26L1 (BioGRID) [PMID 35271311]; RPL27 (BioGRID) [PMID 35271311]; RPL27A (BioGRID) [PMID 35271311]; RPL28 (BioGRID) [PMID 35271311]; RPL29 (BioGRID) [PMID 35271311]; RPL3 (BioGRID) [PMID 35271311]; RPL30 (BioGRID) [PMID 35271311]; RPL31 (BioGRID) [PMID 35271311]; RPL32 (BioGRID) [PMID 35271311]; RPL34 (BioGRID) [PMID 35271311]; RPL35 (BioGRID) [PMID 35271311]; RPL35A (BioGRID) [PMID 35271311]; RPL36 (BioGRID) [PMID 35271311].
RBM8A interacts with RPL36AL (BioGRID) [PMID 35271311]; RPL37A (BioGRID) [PMID 35271311]; RPL38 (BioGRID) [PMID 35271311]; RPL4 (BioGRID) [PMID 35271311]; RPL5 (BioGRID) [PMID 35271311]; RPL6 (BioGRID) [PMID 35271311]; RPL7 (BioGRID) [PMID 35271311]; RPL7A (BioGRID) [PMID 35271311]; RPL8 (BioGRID) [PMID 35271311]; RPL9 (BioGRID) [PMID 35271311]; RPL9P7 (BioGRID) [PMID 35271311]; RPL9P8 (BioGRID) [PMID 35271311]; RPLP0 (BioGRID) [PMID 35271311]; RPLP1 (BioGRID) [PMID 35271311]; RPLP2 (BioGRID) [PMID 35271311]; RPN1 (BioGRID) [PMID 35271311]; RPS10 (BioGRID) [PMID 35271311]; RPS11 (BioGRID) [PMID 35271311]; RPS12 (BioGRID) [PMID 35271311]; RPS13 (BioGRID) [PMID 35271311]; RPS14 (BioGRID) [PMID 35271311]; RPS15 (BioGRID) [PMID 35271311]; RPS15A (BioGRID) [PMID 35271311]; RPS16 (IntAct/BioGRID) [PMID 19417104, 35271311]; RPS17 (BioGRID) [PMID 35271311].
RBM8A interacts with RPS18 (BioGRID) [PMID 35271311]; RPS19 (BioGRID) [PMID 35271311]; RPS2 (BioGRID) [PMID 35271311]; RPS20 (BioGRID) [PMID 35271311]; RPS21 (BioGRID) [PMID 35271311]; RPS23 (BioGRID) [PMID 35271311]; RPS24 (BioGRID) [PMID 35271311]; RPS25 (BioGRID) [PMID 35271311]; RPS26 (BioGRID) [PMID 35271311]; RPS27 (BioGRID) [PMID 35271311]; RPS27L (BioGRID) [PMID 35271311]; RPS28 (BioGRID) [PMID 35271311]; RPS29 (BioGRID) [PMID 35271311]; RPS3 (BioGRID) [PMID 35271311]; RPS3A (BioGRID) [PMID 35271311]; RPS4X (BioGRID) [PMID 35271311]; RPS5 (BioGRID) [PMID 35271311]; RPS6 (BioGRID) [PMID 35271311]; RPS7 (BioGRID) [PMID 35271311]; RPS8 (BioGRID) [PMID 35271311]; RPS9 (BioGRID) [PMID 35271311]; RPSA (BioGRID) [PMID 22939629, 35271311]; RRBP1 (BioGRID) [PMID 26344197, 35271311]; RRP1B (BioGRID) [PMID 35271311]; RSBN1 (BioGRID) [PMID 35271311].
RBM8A interacts with RUVBL1 (IntAct/BioGRID) [PMID 20371770]; RUVBL2 (IntAct/BioGRID) [PMID 20371770]; SAP18 (IntAct/BioGRID) [PMID 23084401, 35271311, 35831314]; SART1 (BioGRID) [PMID 35271311]; SDAD1 (BioGRID) [PMID 35271311]; SDE2 (IntAct/BioGRID) [PMID 26496610]; SEC61A1 (BioGRID) [PMID 35271311]; SEC61B (BioGRID) [PMID 35271311]; SEC61G (BioGRID) [PMID 35271311]; SEPHS2 (BioGRID) [PMID 22939629]; SERBP1 (BioGRID) [PMID 35271311]; SERPINB12 (BioGRID) [PMID 35271311]; SF3A1 (BioGRID) [PMID 35271311]; SF3A2 (BioGRID) [PMID 35271311]; SF3B1 (BioGRID) [PMID 35271311]; SF3B2 (IntAct/BioGRID) [PMID 22365833]; SKIC2 (BioGRID) [PMID 35271311]; SLIRP (BioGRID) [PMID 22939629]; SLK (BioGRID) [PMID 26344197]; SLU7 (IntAct/BioGRID) [PMID 22939629, 28502770]; SMG1 (IntAct/BioGRID) [PMID 16452507, 19417104, 20371770, 35271311, 35831314]; SMG5 (BioGRID) [PMID 20371770]; SMG6 (BioGRID) [PMID 20930030, 35831314]; SMG7 (IntAct/BioGRID) [PMID 16452507, 20371770]; SMG8 (IntAct/BioGRID) [PMID 19417104, 20371770].
RBM8A interacts with SMG9 (IntAct/BioGRID) [PMID 19417104, 20371770]; SNIP1 (BioGRID) [PMID 30404004]; SNRNP200 (IntAct/BioGRID) [PMID 28502770, 35271311]; SNRNP40 (IntAct) [PMID 28502770]; SNRNP70 (BioGRID) [PMID 29802200]; SNRPA (BioGRID) [PMID 35271311]; SNRPA1 (IntAct) [PMID 28502770]; SNRPB (IntAct/BioGRID) [PMID 28502770, 35271311]; SNRPB2 (IntAct/BioGRID) [PMID 28502770, 35271311]; SNRPC (BioGRID) [PMID 35271311]; SNRPD1 (IntAct) [PMID 28502770]; SNRPD2 (IntAct) [PMID 28502770]; SNRPD3 (IntAct) [PMID 28502770]; SNRPE (IntAct) [PMID 28502770]; SNRPF (IntAct/BioGRID) [PMID 22939629, 28502770, 35271311]; SNRPG (IntAct) [PMID 28502770]; SNW1 (IntAct) [PMID 28502770]; SOD1 (IntAct/BioGRID) [PMID 29128334]; SOX2 (BioGRID) [PMID 34732716]; SPTBN1 (BioGRID) [PMID 22939629]; SRP19 (BioGRID) [PMID 35271311]; SRP54 (BioGRID) [PMID 35271311]; SRP68 (BioGRID) [PMID 35271311]; SRP72 (BioGRID) [PMID 35271311]; SRPK1 (IntAct/BioGRID) [PMID 23602568, 35271311].
RBM8A interacts with SRPK2 (IntAct/BioGRID) [PMID 23602568]; SRPRA (BioGRID) [PMID 35271311]; SRPRB (BioGRID) [PMID 35271311]; SRRM1 (BioGRID/HPRD) [PMID 12093754, 16159877, 35831314]; SRRM2 (IntAct/BioGRID) [PMID 16159877, 22939629, 28502770]; SRSF1 (IntAct/DIP/BioGRID) [PMID 23084401, 23085716, 35831314]; SRSF3 (IntAct) [PMID 23084401]; SRSF7 (DIP) [PMID 23085716]; SSR3 (BioGRID) [PMID 35271311]; SSR4 (BioGRID) [PMID 35271311]; SSRP1 (BioGRID) [PMID 35271311]; STAT3 (IntAct) [PMID 18503751]; STAU1 (BioGRID) [PMID 35271311]; STAU2 (BioGRID) [PMID 35271311]; STMN1 (BioGRID) [PMID 24981860]; SUMO2 (BioGRID) [PMID 24981860]; SUPT5H (BioGRID) [PMID 35271311]; SUZ12 (BioGRID) [PMID 24457600]; SYF2 (IntAct) [PMID 28502770]; TAF6 (BioGRID) [PMID 35831314]; TCF12 (IntAct/BioGRID) [PMID 32296183]; TDRD3 (BioGRID) [PMID 20930030, 29395067]; TEX10 (BioGRID) [PMID 35271311]; TFCP2L1 (BioGRID) [PMID 22939629]; THOC1 (BioGRID) [PMID 35271311].
RBM8A interacts with THOC7 (IntAct/BioGRID) [PMID 26496610, 35271311]; THRAP3 (IntAct/BioGRID) [PMID 20123736, 35271311, 35831314]; TKT (BioGRID) [PMID 24981860]; TMCO1 (BioGRID) [PMID 35271311]; TMEM263 (IntAct/BioGRID) [PMID 26496610]; TNIP2 (BioGRID) [PMID 27609421]; TOE1 (IntAct/BioGRID) [PMID 22365833]; TOP1 (BioGRID) [PMID 35271311]; TOP3B (BioGRID) [PMID 35271311]; TPM3 (BioGRID) [PMID 24981860]; TRIM14 (BioGRID) [PMID 29053956]; TRIM67 (BioGRID) [PMID 36215168]; TRIP4 (BioGRID) [PMID 35271311]; TRMT1L (BioGRID) [PMID 35271311]; TSR1 (BioGRID) [PMID 35271311]; TTI1 (IntAct/BioGRID) [PMID 20371770]; UBA2 (BioGRID) [PMID 35831314]; UBE2M (BioGRID) [PMID 28581483]; UBE2O (BioGRID) [PMID 36273042]; UFL1 (BioGRID) [PMID 32807901]; UGDH (BioGRID) [PMID 35271311]; UNC119B (BioGRID) [PMID 22939629]; UPF1 (IntAct/DIP/BioGRID) [PMID 11546874, 16452507, 18066079, 19417104, 20371770, 22522823 and 2 more]; UPF2 (IntAct/DIP/BioGRID/HPRD) [PMID 12093754, 16452507, 18066079, 19417104, 20371770, 20479275 and 4 more]; UPF3A (IntAct/BioGRID/HPRD) [PMID 11546873, 11546874, 16601204, 35831314].
RBM8A interacts with UPF3B (IntAct/DIP/BioGRID/HPRD) [PMID 11546873, 11546874, 12093754, 12718880, 16209946, 16452507 and 9 more]; USP10 (BioGRID) [PMID 35271311]; USP21 (IntAct/BioGRID) [PMID 19615732]; UTRN (IntAct/BioGRID) [PMID 26496610]; VAPA (BioGRID) [PMID 35271311]; VCP (BioGRID) [PMID 29599191]; XAB2 (IntAct) [PMID 28502770]; YBX1 (BioGRID) [PMID 35271311]; YLPM1 (BioGRID) [PMID 35271311]; ZBTB2 (BioGRID) [PMID 33301849]; ZC3H11A (BioGRID) [PMID 35271311]; ZC3H14 (BioGRID) [PMID 35271311]; ZC3H15 (BioGRID) [PMID 35271311]; ZC3H18 (IntAct/BioGRID) [PMID 29298432]; ZFP36L1 (BioGRID) [PMID 19417104]; ZMYND8 (IntAct/BioGRID) [PMID 26496610]; ZNF622 (BioGRID) [PMID 35271311]; ZRANB1 (BioGRID) [PMID 35944360].
RBM8A is in a complex with ACIN1 (CORUM) [PMID 12226669]; ALYREF (CORUM) [PMID 1473001, 11118221, 11991638, 12093754, 12226669]; AQR (CORUM) [PMID 11991638, 12226669]; BCAS2 (CORUM) [PMID 12226669]; BUD13 (CORUM) [PMID 12226669]; BUD31 (CORUM) [PMID 12226669]; CACTIN (CORUM) [PMID 11991638, 12226669]; CASC3 (IntAct/CORUM) [PMID 11532962, 14681455, 16209946, 16314458, 16797590, 16923391 and 3 more]; CD2BP2 (CORUM) [PMID 12226669]; CDC40 (CORUM) [PMID 11991638, 12226669]; CDC5L (CORUM) [PMID 11991638, 12226669]; CDK12 (CORUM) [PMID 12226669]; CFAP20 (CORUM) [PMID 12226669]; CIRBP (CORUM) [PMID 12226669]; CPSF6 (CORUM) [PMID 12226669]; CRNKL1 (CORUM) [PMID 11991638, 12226669]; CTNNBL1 (CORUM) [PMID 12226669]; CWC15 (CORUM) [PMID 11991638, 12226669]; CWC22 (CORUM) [PMID 11991638, 12226669]; CWC27 (CORUM) [PMID 11991638]; DDX17 (CORUM) [PMID 12226669]; DDX23 (CORUM) [PMID 11991638, 12226669]; DDX39B (CORUM) [PMID 1473001, 12226669]; DDX3X (CORUM) [PMID 12226669]; DDX41 (CORUM) [PMID 11991638, 12226669].
RBM8A is in a complex with DDX46 (CORUM) [PMID 12226669]; DDX5 (CORUM) [PMID 11991638, 12226669]; DEK (CORUM) [PMID 11118221]; DHX15 (CORUM) [PMID 12226669]; DHX16 (CORUM) [PMID 12226669]; DHX35 (CORUM) [PMID 11991638]; DHX38 (CORUM) [PMID 11991638, 12226669]; DHX8 (CORUM) [PMID 11991638, 12226669]; DHX9 (CORUM) [PMID 12226669]; DNAJC8 (CORUM) [PMID 12226669]; EFTUD2 (CORUM) [PMID 11991638, 12226669]; EIF4A3 (IntAct/CORUM) [PMID 1473001, 11532962, 11991638, 12226669, 14681455, 16209946 and 7 more]; ESS2 (CORUM) [PMID 11991638, 12226669]; FRG1 (CORUM) [PMID 11991638]; GPATCH1 (CORUM) [PMID 11991638]; HNRNPA1 (CORUM) [PMID 11991638]; HNRNPA2B1 (CORUM) [PMID 11991638]; HNRNPA3 (CORUM) [PMID 11991638]; HNRNPC (CORUM) [PMID 11991638]; HNRNPF (CORUM) [PMID 11991638]; HNRNPH1 (CORUM) [PMID 11991638]; HNRNPK (CORUM) [PMID 11991638]; HNRNPM (CORUM) [PMID 11991638]; HNRNPR (CORUM) [PMID 11991638]; HNRNPU (CORUM) [PMID 11991638].
RBM8A is in a complex with HTATSF1 (CORUM) [PMID 12226669]; IGF2BP3 (CORUM) [PMID 12226669]; IK (CORUM) [PMID 12226669]; IPO13 (CORUM) [PMID 11447110]; ISY1 (CORUM) [PMID 11991638, 12226669]; LSM2 (CORUM) [PMID 11991638, 12226669]; LSM3 (CORUM) [PMID 11991638, 12226669]; LSM4 (CORUM) [PMID 12226669]; LSM6 (CORUM) [PMID 12226669]; LSM7 (CORUM) [PMID 12226669]; LUC7L3 (CORUM) [PMID 12226669]; MAGOH (IntAct/CORUM) [PMID 1473001, 11447110, 11532962, 11991638, 12226669, 12781131 and 10 more]; MAGOHB (IntAct) [PMID 11532962, 12781131, 14681455, 16923391, 18164611, 19478851 and 2 more]; MFAP1 (CORUM) [PMID 12226669]; MOV10 (CORUM) [PMID 12226669]; MTREX (CORUM) [PMID 11991638, 12226669]; NCBP1 (CORUM) [PMID 12226669]; NCBP2 (CORUM) [PMID 12226669]; NUDT21 (CORUM) [PMID 12226669]; NXF1 (CORUM) [PMID 11546874, 12093754]; PABPC1 (CORUM) [PMID 11991638, 12226669]; PAXBP1 (CORUM) [PMID 12226669]; PLRG1 (CORUM) [PMID 11991638, 12226669]; PNN (CORUM) [PMID 11991638]; PPIE (CORUM) [PMID 11991638, 12226669].
RBM8A is in a complex with PPIH (CORUM) [PMID 12226669]; PPIL1 (CORUM) [PMID 11991638, 12226669]; PPIL2 (CORUM) [PMID 12226669]; PPIL3 (CORUM) [PMID 11991638, 12226669]; PPM1G (CORUM) [PMID 12226669]; PPWD1 (CORUM) [PMID 11991638, 12226669]; PRP4K (CORUM) [PMID 11991638, 12226669]; PRPF18 (CORUM) [PMID 12226669]; PRPF19 (CORUM) [PMID 11991638, 12226669]; PRPF3 (CORUM) [PMID 12226669]; PRPF31 (CORUM) [PMID 12226669]; PRPF4 (CORUM) [PMID 12226669]; PRPF40A (CORUM) [PMID 12226669]; PRPF6 (CORUM) [PMID 11991638, 12226669]; PRPF8 (CORUM) [PMID 11991638, 12226669]; PUF60 (CORUM) [PMID 12226669]; PYM1 (CORUM) [PMID 16209946]; RALY (CORUM) [PMID 11991638]; RBM15 (CORUM) [PMID 12226669]; RBM17 (CORUM) [PMID 12226669]; RBM22 (CORUM) [PMID 11991638, 12226669]; RBM25 (CORUM) [PMID 12226669]; RBM39 (CORUM) [PMID 12226669]; RBMX (CORUM) [PMID 11991638]; RNPS1 (CORUM) [PMID 1473001, 11118221, 11546874, 12093754, 12226669].
RBM8A is in a complex with SART1 (CORUM) [PMID 11991638, 12226669]; SF1 (CORUM) [PMID 12226669]; SF3A1 (CORUM) [PMID 11991638, 12226669]; SF3A2 (CORUM) [PMID 11991638, 12226669]; SF3A3 (CORUM) [PMID 11991638, 12226669]; SF3B1 (CORUM) [PMID 11991638, 12226669]; SF3B2 (CORUM) [PMID 11991638, 12226669]; SF3B3 (CORUM) [PMID 11991638, 12226669]; SF3B4 (CORUM) [PMID 12226669]; SF3B6 (CORUM) [PMID 12226669]; SLU7 (CORUM) [PMID 11991638, 12226669]; SMG1 (CORUM) [PMID 16452507]; SMNDC1 (CORUM) [PMID 12226669]; SMU1 (CORUM) [PMID 12226669]; SNRNP200 (CORUM) [PMID 11991638, 12226669]; SNRNP27 (CORUM) [PMID 12226669]; SNRNP40 (CORUM) [PMID 11991638, 12226669]; SNRNP70 (CORUM) [PMID 12226669]; SNRPA (CORUM) [PMID 12226669]; SNRPA1 (CORUM) [PMID 11991638, 12226669]; SNRPB (CORUM) [PMID 11991638, 12226669]; SNRPB2 (CORUM) [PMID 11991638, 12226669]; SNRPC (CORUM) [PMID 12226669]; SNRPD1 (CORUM) [PMID 11991638, 12226669]; SNRPD2 (CORUM) [PMID 11991638, 12226669].
RBM8A is in a complex with SNRPD3 (CORUM) [PMID 11991638, 12226669]; SNRPE (CORUM) [PMID 11991638, 12226669]; SNRPF (CORUM) [PMID 11991638, 12226669]; SNRPG (CORUM) [PMID 11991638, 12226669]; SNU13 (CORUM) [PMID 12226669]; SNW1 (CORUM) [PMID 11991638, 12226669]; SPEN (CORUM) [PMID 12226669]; SRRM1 (CORUM) [PMID 1473001, 11118221, 11991638, 12093754, 12226669]; SRRM2 (CORUM) [PMID 11991638, 12226669]; SRRT (CORUM) [PMID 12226669]; SRSF1 (CORUM) [PMID 11991638, 12226669]; SRSF11 (CORUM) [PMID 12226669]; SRSF2 (CORUM) [PMID 12226669]; SRSF3 (CORUM) [PMID 12226669]; SRSF4 (CORUM) [PMID 12226669]; SRSF5 (CORUM) [PMID 12226669]; SRSF6 (CORUM) [PMID 12226669]; SRSF7 (CORUM) [PMID 12226669]; SRSF9 (CORUM) [PMID 12226669]; SYF2 (CORUM) [PMID 11991638, 12226669]; SYNCRIP (CORUM) [PMID 11991638]; TCERG1 (CORUM) [PMID 12226669]; TFIP11 (CORUM) [PMID 11991638, 12226669]; THOC1 (CORUM) [PMID 12226669]; THOC2 (CORUM) [PMID 12226669].
RBM8A is in a complex with THOC3 (CORUM) [PMID 12226669]; THOC5 (CORUM) [PMID 12226669]; THOC6 (CORUM) [PMID 12226669]; THOC7 (CORUM) [PMID 12226669]; TRA2B (CORUM) [PMID 12226669]; TRIR (CORUM) [PMID 12226669]; TXNL4A (CORUM) [PMID 12226669]; U2AF1 (CORUM) [PMID 11991638, 12226669]; U2AF2 (CORUM) [PMID 12226669]; U2SURP (CORUM) [PMID 12226669]; UPF1 (CORUM) [PMID 11546874]; UPF2 (CORUM) [PMID 11546874, 12093754, 16452507]; UPF3A (CORUM) [PMID 11546874]; UPF3B (CORUM) [PMID 1473001, 11546874, 12093754, 16452507]; USP39 (CORUM) [PMID 12226669]; VIRMA (CORUM) [PMID 12226669]; WBP11 (CORUM) [PMID 12226669]; WDR83 (CORUM) [PMID 11991638]; WTAP (CORUM) [PMID 12226669]; XAB2 (CORUM) [PMID 11991638, 12226669]; ZCCHC8 (CORUM) [PMID 11991638]; ZNF207 (CORUM) [PMID 12226669].